GO term: NADPH oxidase complex
Species: Dictyostelium discoideum
Database: Gene Ontology annotations
Description: A enzyme complex of which the core is a heterodimer composed of a light (alpha) and heavy (beta) chain, and requires the cytosolic regulatory subunits at least NCF1/p47-phox, NCF2/p67-phox, NCF4/p40-phox and the small GTPase RAC1 or RAC2 for activity. Functions in superoxide generation by the NADPH-dependent reduction of O2.
Identifier: GO:0043020
Parent terms: is a plasma membrane protein complex; is a oxidoreductase complex
Aspect: cellular component
Evidence codes: IBA biological aspect of ancestor

Genes annotated directly (3):
- noxA (flavocytochrome b large subunit): part of, IBA
- noxB (flavocytochrome b large subunit): part of, IBA
- noxC (flavocytochrome b large subunit): part of, IBA
